ehlers-danlos syndrome
Homo sapiens, Harmonizome dataset GAD Gene-Disease Associations

A collagen disease and a monogenic disease that is characterized by extremely flexible joints, elastic skin, and excessive bruising caused by a heritable defect in collagen synthesis, which leads to marked healing difficulties. EDS has five cardinal signs, which may be present to some degree in all of the subtypes. These five cardinal signs are skin fragility, blood vessel fragility, skin hyperelasticity, joint hypermobility, and characteristic subcutaneous nodules. (Human Disease Ontology, DOID_13359)

Set type: disease
Association: gene-disease associations curated from genetic association studies
Measurement: genetic association by data aggregation from genome-wide association and other genetic association studies

Genes (1):
- TNXB (tenascin XB)
